posterior midgut development
Homo sapiens, Gene Ontology annotations

The process whose specific outcome is the progression of the posterior midgut over time, from its formation to the mature structure.

Identifier: GO:0007497
Parent terms: is a animal gross anatomical part developmental process; part of midgut development
Aspect: biological process
Evidence codes: TAS traceable author statement

Genes annotated directly (1):
- RET (ret proto-oncogene): involved in, TAS PMID:8114939
